Organism: Homo sapiens
Source: DisGeNET, all sources
Class: Mental or Behavioral Dysfunction

Score below 0.1, mostly text-mined (51):
- CRH (corticotropin releasing hormone)
- NPS (neuropeptide S)
- BDNF (brain derived neurotrophic factor)
- SLC6A4 (solute carrier family 6 member 4)
- APOE (apolipoprotein E)
- KLK3 (kallikrein related peptidase 3)
- STMN1 (stathmin 1)
- NPY (neuropeptide Y)
- ADCYAP1 (adenylate cyclase activating polypeptide 1)
- ADCYAP1R1 (ADCYAP receptor type I)
- AKT1 (AKT serine/threonine kinase 1)
- ANGPT1 (angiopoietin 1)
- ATP1A2 (ATPase Na+/K+ transporting subunit alpha 2)
- DLX5 (distal-less homeobox 5)
- DNMT3A (DNA methyltransferase 3 alpha)
- DRD2 (dopamine receptor D2)
- DRD4 (dopamine receptor D4)
- F2R (coagulation factor II thrombin receptor)
- FAAH (fatty acid amide hydrolase)
- PTK2B (protein tyrosine kinase 2 beta)
- NR3C1 (nuclear receptor subfamily 3 group C member 1)
- GRM5 (glutamate metabotropic receptor 5)
- HOXD13 (homeobox D13)
- HTR1A (5-hydroxytryptamine receptor 1A)
- LEP (leptin)
- MC1R (melanocortin 1 receptor)
- OPRM1 (opioid receptor mu 1)
- PLAG1 (PLAG1 zinc finger)
- MAPK3 (mitogen-activated protein kinase 3)
- PROS1 (protein S)
- RGS2 (regulator of G protein signaling 2)
- SLC6A2 (solute carrier family 6 member 2)
- SST (somatostatin)
- CDKL5 (cyclin dependent kinase like 5)
- TAC1 (tachykinin precursor 1)
- TACR1 (tachykinin receptor 1)
- TM7SF2 (transmembrane 7 superfamily member 2)
- TNF (tumor necrosis factor)
- NPEPPS (aminopeptidase puromycin sensitive)
- C1QL1 (complement C1q like 1)
- NTNG1 (netrin G1)
- PCSK1N (proprotein convertase subtilisin/kexin type 1 inhibitor)
- GPR171 (G protein-coupled receptor 171)
- PSAT1 (phosphoserine aminotransferase 1)
- P4HTM (prolyl 4-hydroxylase, transmembrane)
- ASIC4 (acid sensing ion channel subunit family member 4)
- ATF7IP (activating transcription factor 7 interacting protein)
- GRHL3 (grainyhead like transcription factor 3)
- NTNG2 (netrin G2)
- MIR579 (microRNA 579)
- LOC110806262

Disease: Anxiety and fear
UMLS: C0424139
